Organism: Danio rerio
Source: Gene Ontology annotations
Aspect: biological process
Evidence codes: IBA biological aspect of ancestor; IEA electronic annotation; IGI genetic interaction; IMP mutant phenotype

Genes annotated directly (6):
- hbs1l (HBS1 like translational GTPase): acts upstream of or within, IMP PMID:33600438
- upf1 (UPF1 RNA helicase and ATPase): acts upstream of or within, IGI with pnrc2 PMID:28648842 | involved in, IMP PMID:23828042
- pnrc2 (proline-rich nuclear receptor coactivator 2): acts upstream of or within, IGI with upf1 PMID:28648842; IMP PMID:28648842 | involved in, IEA
- dhx34 (DExH-box helicase 34): involved in, IMP PMID:23828042
- xrn1 (5'-3' exoribonuclease 1): involved in, IEA; IBA
- nbas (NBAS subunit of NRZ tethering complex): involved in, IMP PMID:23828042

Genes annotated directly: involved in, IBA (4):
exosc2, ncbp2, skic3, xrn2

Genes annotated directly: involved in, IEA (4):
pnrc1, lsm7, dis3, dis3l2

Further genes annotated to more specific terms (48):
pelo, pan3, edc3, smg5, rc3h1b, zfp36l1a, upf3a, noctb, cnot2, dcp1a, exosc9, zgc:114130, smg6, cnot6l, smg7, pabpn1l, smg8, exosc10, pym1, nocta, magoh, cnot3a, zfp36l2, skic8, cnot9,
patl1, smg1, pde12, dcps, smg9, edc4, zgc:162730, patl2, swt1, exosc6, upf3b, cnot4a, parn, zcchc7, nucleolin, upf2, sb:cb81, samd4a, cnot7, pan2, exosc5, cnot1, exosc1

GO term: nuclear-transcribed mRNA catabolic process
The chemical reactions and pathways resulting in the breakdown of nuclear-transcribed mRNAs in eukaryotic cells.
Identifier: GO:0000956
Synonyms: nuclear mRNA breakdown; nuclear mRNA catabolism; nuclear mRNA degradation
Parent terms: is a mRNA catabolic process
Child terms with annotated genes: nuclear-transcribed mRNA catabolic process, nonsense-mediated decay (17); nuclear-transcribed mRNA catabolic process, deadenylation-dependent decay (25); nuclear-transcribed mRNA poly(A) tail shortening (17); deadenylation-dependent decapping of nuclear-transcribed mRNA (4); nuclear-transcribed mRNA catabolic process, deadenylation-independent decay (3); nuclear-transcribed mRNA catabolic process, non-stop decay (2); nuclear-transcribed mRNA catabolic process, no-go decay (1); nuclear mRNA surveillance (7); histone mRNA catabolic process (1)
